pre-eclampsia
Saccharomyces cerevisiae S288C, Alliance of Genome Resources disease annotations

A hypertension occurring during pregnancy characterized by large amounts of protein in the urine (proteinuria) and edema, usually by the last trimester of pregnancy.

Identifier: DOID:10591
Synonyms: edema proteinuria hypertension gestosis; EPH complex; EPH Gestosis; gestational hypertension; hypertension induced by pregnancy; PEE
Parent terms: is a Pregnancy-Induced Hypertension
Child terms with annotated genes: severe pre-eclampsia (1)
Evidence codes: IEA electronic annotation

Associated genes (27):
- BUD2 (GTPase-activating protein BUD2): marker via orthology, IEA based on DAB2IP (Hsa)
- GAT1 (Gat1p): marker via orthology, IEA based on GATA2 (Hsa)
- VPS73 (putative sugar transporter): marker via orthology, IEA based on SLC2A1 (Hsa)
- OGG1 (8-oxoguanine glycosylase OGG1): marker via orthology, IEA based on OGG1 (Hsa)
- GCY1 (glycerol 2-dehydrogenase (NADP(+)) GCY1): marker via orthology, IEA based on AKR1C3 (Hsa), Akr1c3 (Rno)
- NRE1 (sepiapterin reductase family protein): implicated via orthology, IEA based on HSD11B1 (Hsa)
- BNA2 (dioxygenase BNA2): implicated via orthology, IEA based on Ido1 (Mmu)
- GRE3 (trifunctional aldehyde reductase/xylose reductase/glucose 1-dehydrogenase (NADP(+))): marker via orthology, IEA based on AKR1C3 (Hsa)
- PEP4 (proteinase A): marker via orthology, IEA based on REN (Hsa)
- CTS2 (putative chitinase): marker via orthology, IEA based on CHI3L1 (Hsa)
- ISU1 (iron-binding protein ISU1): marker via orthology, IEA based on ISCU (Hsa)
- GPX2 (glutathione peroxidase GPX2): marker via orthology, IEA based on GPX4 (Hsa)
- DAL80 (Dal80p): marker via orthology, IEA based on GATA2 (Hsa)
- HOS4 (Hos4p): implicated via orthology, IEA based on Asb4 (Mmu)
- RMT2 (protein-arginine N5-methyltransferase): marker via orthology, IEA based on GAMT (Hsa)
- YPR1 (trifunctional aldehyde reductase/carbonyl reductase (NADPH)/glucose 1-dehydrogenase (NADP(+)) YPR1): marker via orthology, IEA based on AKR1C3 (Hsa), Akr1c3 (Rno)
- PMC1 (calcium-transporting ATPase PMC1): marker via orthology, IEA based on ATP2B1 (Hsa), ATP2B2 (Hsa), ATP2B3 (Hsa), ATP2B4 (Hsa)
- PTP1 (tyrosine protein phosphatase PTP1): marker via orthology, IEA based on PTPN2 (Hsa)
- YVC1 (Yvc1p): marker via orthology, IEA based on TRPV5 (Hsa), TRPV6 (Hsa)
- IRC24 (sepiapterin reductase family protein IRC24): implicated via orthology, IEA based on HSD11B1 (Hsa)
- GPX1 (glutathione peroxidase GPX1): marker via orthology, IEA based on GPX4 (Hsa)
- ARA1 (D-arabinose 1-dehydrogenase (NAD(P)(+)) ARA1): marker via orthology, IEA based on Akr1c3 (Rno)
- VVS1 (Vvs1p): marker via orthology, IEA based on SLC2A1 (Hsa)
- HYR1 (peroxiredoxin HYR1): marker via orthology, IEA based on GPX4 (Hsa)
- YJR096W (aldo-keto reductase superfamily protein): marker via orthology, IEA based on AKR1C3 (Hsa)
- ISU2 (putative iron-binding protein ISU2): marker via orthology, IEA based on ISCU (Hsa)
- GZF3 (Gzf3p): marker via orthology, IEA based on GATA2 (Hsa)

Further genes annotated to more specific terms (1):
- TMA108 (Tma108p)
